Gene set: PMC7952444 F4
Species: Homo sapiens
Database: Enrichr library PFOCR Pathways 2023
Study: PMC7952444
Set type: genes read from a pathway figure of a published paper
Resource: https://pfocr.wikipathways.org/

Genes (9):
MMP9 BMI1 CDH1 MMP2 MTOR DNMT1 PIWIL1 PTEN CDH2
